# regulation of NAD metabolic process

Organism: Canis lupus familiaris
Source: Gene Ontology annotations
Aspect: biological process
Evidence codes: IEA electronic annotation

Any process that modulates the frequency, rate or extent of NAD metabolic process.

Genes annotated directly (1):
- MACROH2A1 (macroH2A.1 histone): involved in, IEA

Identifier: GO:1902688
Synonyms: regulation of NAD (oxidized) metabolic process; regulation of NAD (oxidized) metabolism; regulation of NAD metabolism; regulation of nicotinamide adenine dinucleotide metabolic process; regulation of nicotinamide adenine dinucleotide metabolism; regulation of oxidized NAD metabolic process
Parent terms: is a regulation of purine nucleotide metabolic process
Regulates: regulates NAD+ metabolic process
